Relations of Homo sapiens NBR2 in MSigDB transcription factor motif sets, through Pathway Commons

NBR2 has its expression controlled by BPTF; FOXA1; NR1H4; RFX1; RXRA; SP1; STAT1.